Organism: Homo sapiens
Source: Rat Genome Database disease ontology annotations
Evidence codes: EXP inferred from experiment; IAGP association of genotype and phenotype

Genes annotated directly (7):
- GARS1 (glycyl-tRNA synthetase 1): IAGP from ClinVar PMID:25635128
- DCTN1 (dynactin subunit 1): EXP from CTD; IAGP from ClinVar; IAGP from OMIM; 21 more
- TRPV4 (transient receptor potential cation channel subfamily V member 4): IAGP from ClinVar PMID:20037586
- SETX (senataxin): IAGP from ClinVar PMID:24533459
- SCN11A (sodium voltage-gated channel alpha subunit 11): IAGP from ClinVar PMID:24776970
- DYNC1H1 (dynein cytoplasmic 1 heavy chain 1): IAGP from ClinVar PMID:25635128
- NEFL (neurofilament light chain): IAGP from ClinVar PMID:25741868

Disease: autosomal dominant distal hereditary motor neuronopathy 14
An autosomal dominant distal hereditary motor neuronopathy that has material basis in heterozygous mutation in the DCTN1 gene on 2p13.1.
Identifier: DOID:0111202
Synonyms: DHMN7B; distal hereditary motor neuronopathy, Harding type VIIB; distal hereditary motor neuronopathy type 7B; distal hereditary motor neuronopathy, type VIIB; distal hereditary motor neuropathy, Harding type VIIB; distal hereditary motor neuropathy type VIIB
Parent terms: is a autosomal dominant distal hereditary motor neuronopathy
